ARF1
Homo sapiens, miEAA, miRTarBase mature

microRNAs (80):
hsa-miR-3940-5p, hsa-miR-30c-5p, hsa-miR-1911-5p, hsa-miR-324-5p, hsa-miR-548ae-3p, hsa-miR-30b-5p, hsa-miR-320b, hsa-miR-548ac, hsa-miR-4776-3p, hsa-miR-6776-3p, hsa-miR-124-5p, hsa-miR-4261, hsa-miR-320c, hsa-miR-548aj-3p, hsa-miR-1237-3p, hsa-miR-338-5p, hsa-miR-6513-3p, hsa-miR-548t-3p, hsa-miR-5004-3p, hsa-miR-548bb-3p, hsa-miR-3616-3p, hsa-miR-2681-5p, hsa-miR-548ap-3p, hsa-miR-2117, hsa-miR-320a-3p,
hsa-miR-4255, hsa-miR-363-3p, hsa-miR-25-3p, hsa-miR-615-3p, hsa-miR-92a-3p, hsa-miR-624-5p, hsa-miR-548h-3p, hsa-miR-548av-3p, hsa-miR-2467-3p, hsa-miR-5088-3p, hsa-miR-548x-3p, hsa-miR-4320, hsa-miR-367-3p, hsa-miR-4433b-3p, hsa-miR-4738-3p, hsa-miR-1297, hsa-miR-4422, hsa-miR-642b-5p, hsa-miR-548am-3p, hsa-miR-26b-5p, hsa-miR-95-5p, hsa-miR-4693-3p, hsa-miR-1282, hsa-miR-4712-3p, hsa-miR-4429,
hsa-miR-6835-3p, hsa-miR-26a-5p, hsa-miR-3064-3p, hsa-miR-4273, hsa-miR-8077, hsa-miR-548d-3p, hsa-miR-92b-3p, hsa-miR-548j-3p, hsa-miR-153-3p, hsa-miR-3978, hsa-miR-4715-3p, hsa-miR-3182, hsa-miR-516a-5p, hsa-miR-4682, hsa-miR-890, hsa-miR-548ah-3p, hsa-miR-320d, hsa-miR-32-5p, hsa-miR-548z, hsa-miR-296-3p, hsa-miR-548aa, hsa-miR-4507, hsa-miR-31-5p, hsa-miR-7156-5p, hsa-miR-6839-3p,
hsa-miR-448, hsa-miR-4465, hsa-miR-6867-5p, hsa-miR-548aq-3p, hsa-miR-6740-5p
